microRNA set: ENDOG
Species: Homo sapiens
Database: miEAA, miRTarBase mature

microRNAs (1):
hsa-miR-26b-5p
